gga-miR-1607
Gallus gallus, miRDB v6.0

Method: targets predicted by MirTarget, scored from 50 to 100; a score above 80 is most likely real

Predicted targets, score 80 to 90 (4):
GRIN1 NR5A1 SBF1 TBR1

Transcript models since retired from RefSeq, score 80 or more (11):
- XM_015275302
- XM_015275791
- XM_015274836
- XM_015277663
- XM_015276715
- XM_015273565
- XM_015277248
- XM_015278140
- XM_015276256
- XM_015274391
- XM_015273973
